# Pregnancy Complications

Organism: Mus musculus
Source: Rat Genome Database disease ontology annotations
Further genes annotated only to more specific terms: 1076
Evidence codes: IEP expression pattern; ISO sequence orthology

Conditions or pathological processes associated with pregnancy. They can occur during or after pregnancy, and range from minor discomforts to serious diseases that require medical interventions. They include diseases in pregnant females, and pregnancies in females with diseases.

Genes annotated directly (10):
- Cd209b (CD209b antigen): susceptibility, ISO PMID:22338216
- Hsd11b2 (hydroxysteroid 11-beta dehydrogenase 2): ISO from CTD PMID:11932298
- Ncoa2 (nuclear receptor coactivator 2): ISO PMID:20660062
- Serpine1 (serine (or cysteine) peptidase inhibitor, clade E, member 1): ISO PMID:10909993
- Nfkbia (nuclear factor of kappa light polypeptide gene enhancer in B cells inhibitor, alpha): susceptibility, ISO PMID:25792174
- Hbb-b1 (hemoglobin, beta adult major chain): ISO PMID:23873403
- Klrk1 (killer cell lectin-like receptor subfamily K, member 1): treatment, IEP PMID:28438315
- Jak2 (Janus kinase 2): ISO from CTD PMID:19636672
- Faah (fatty acid amide hydrolase): ISO from CTD PMID:16886060
- Epo (erythropoietin): ISO PMID:15502930

Identifier: DOID:9004702
Synonyms: Pregnancy Complication; pregnancy disorder
Parent terms: is a Female Urogenital Diseases and Pregnancy Complications
Child terms with annotated genes: ectopic pregnancy (1); intrahepatic cholestasis of pregnancy (7); familial gestational hyperthyroidism (1); gestational diabetes (109); oligohydramnios (82); placenta disease (203); Obstetric Labor Complications (319); Pregnancy in Diabetics (22); Pregnancy-Induced Hypertension (173); Puerperal Disorders (9); Fetal Death (17); Fetal Diseases (344); Prolonged Pregnancy (1); Spontaneous Abortions (159); Morning Sickness (10); Nuchal Cord (8); Prenatal Injuries (72); Neoplastic Pregnancy Complications (18); Maternal Phenylketonuria (2); Perinatal Death (17); Cardiovascular Pregnancy Complications (4); Pregnancy Complications, Infectious (3); Diabetic Embryopathy (1)
